Organism: Homo sapiens
Source: Harmonizome dataset GAD Gene-Disease Associations
Set type: disease
Association: gene-disease associations curated from genetic association studies
Measurement: genetic association by data aggregation from genome-wide association and other genetic association studies

Genes (13):
ABCG8, ANGPTL4, FADS1, FADS2, FADS3, HNF1A, HNF4A, LCAT, MAFB, PLTP, SLC35G5, TIMD4, TTC39B

Set: dyslipidemias; syndrome
disease cluster belonging to disease group metabolic (Genetic Association Database)
